# increased level of arginine catabolism gene mRNA during vegetative growth

Organism: Schizosaccharomyces pombe
Source: PomBase single-locus phenotype annotations

A cell phenotype observed in the vegetative growth phase of the life cycle in which the amount of one or more arginine catabolism RNAs measured in a cell is higher than normal (i.e. higher than observed in wild-type cells). Arginine catabolism RNAs are transcribed from genes whose products are involved in arginine catabolism.

Genes whose perturbation gives this phenotype (1):
- toe3 (transcription factor): toe3+ (wild_type, Overexpression, transcript expression level) PMID:23695302

Identifier: FYPO:0004390
Synonyms: increased level of arginine catabolism gene RNA during vegetative growth; increased level of arginine catabolism gene transcripts during vegetative growth
Parent terms: is a increased level of amino acid catabolism gene mRNA during vegetative growth
